# ELK4 (ETS transcription factor ELK4)

Organism: Homo sapiens
Source: ChEA3 tissue library, circulatory
Content: genes co-expressed with the factor in samples of this tissue

Co-expressed genes (300):
MBTD1, NFIB, EPB41L4A, TCF4, NFATC3, TACC1, PDS5B, RUNX1T1, ETNK1, FCHO2, NUDT3, AFF1, RC3H1, TNRC6B, ZNF486, MATR3, ABRAXAS1, TRIM13, FBXL20, ARL5A, RNF152, ZNF660, RFTN2, PCMTD1, ICE2,
LCORL, SH3BP2, CASD1, QKI, MSL2, CBR4, CTDSPL2, RPS6KA5, RFX3, PTBP3, STAU2, DENND6A, ZNF713, TLK1, ARL15, RREB1, DCAF16, ARPP19, TAF8, LRRC57, ATRX, EIF4E3, SH3BGRL2, IREB2, ZNF8,
ALG10B, ZNF43, TMEM168, NFAT5, MAP3K1, ZNF678, N4BP2, SLC25A40, NAA16, PAPOLG, RNF38, USF3, TFPI, MDM4, PLEKHA1, UBXN7, SYNJ2BP, KRABD5, NCBP3, AEBP2, CREB1, GATAD2B, PHIP, STXBP4, EXOSC6,
TMEM170A, POU2F1, PIAS2, EPM2AIP1, HACE1, YTHDC2, CIPC, DCP2, DDX17, ZNF652, ZNF677, ZDHHC21, TIAL1, TRIM33, RBM26, RBM12B, RO60, PUM2, ZNF493, SMAD4, ELMO1, ARHGAP28, LRIG2, ZNF254, PPM1D,
PEX26, BMPR2, ZC3H11A, ARIH1, USP49, CNOT6L, SUZ12P1, MMS22L, FOXP1, ASB3, KAT6A, RUFY2, CCDC117, AAK1, OCLN, PSIP1, GPBP1L1, KRAS, TMEM150C, NCOA1, SNTB2, MED28, ATF7IP, MEF2C, GAB3,
DDX6, ZBTB44, HLA-DQA1, KLF3, ZNF431, ZBTB8A, ZNF891, ATXN3, TCEANC2, ZBTB20, MCM9, MRPL42, FAM241A, IL15, BAZ2B, TMOD3, NFIA, DPP8, ARPIN, SPAST, SLC35A3, E2F5, DNAJB14, UBN2, PIAS1,
FAM221A, MAPK8, INO80D, PPP1CB, LRRC74B, PTEN, ZNF587, GCNT2, RAD51D, FOXN2, PROX1, STOM, ARID1B, MRTFB, TOGARAM2, RAPGEF5, HAPSTR1, SPRY3, PTGR3, NHLRC2, SSH2, SP1, FOXO1, POGZ, TMEM106B,
RP11-307A17.2, PTBP2, CHD7, ADAT2, SEMA6A, HNRNPH1, ZNF785, ZNF708, ZNF234, SCAI, DGKE, ROCK2, METTL21A, LATS1, AGO3, MGAT4A, ZNF506, SLF2, RPP14, CARF, MOB1A, TIA1, ZNF714, ZNF273, ZMYM2,
ORC2, DYRK1A, PELI2, CNTLN, HOOK3, FOXP2, RP11-382A20.3, GMCL1, SMAD9, PKN2, STRN, CCP110, ZNF566, PDCD4, ERCC4, XPNPEP3, HECA, BKGD, HSPBAP1, AP1S2, ZNF527, ASPA, GPR83, PGGT1B, CEP68,
EYA3, PCMTD2, PCDHGB6, ANKRD46, ZNF665, USP6NL, MOB1B, GCA, TP53INP1, LCLAT1, RC3H2, PHC3, ZNF440, ST8SIA4, ATAD2B, TTC7B, AGO4, GPALPP1, NSD3, ANGEL2, TRIM38, NLK, C15orf40, TTC28, ABI2,
RBM27, CA5B, SCAF11, C4orf36, ZNF445, DMAC2L, LPAR6, NEDD9, CATSPER2, SLC35E3, RSPRY1, ARL5B, CEP126, SIKE1, VASH2, CA5A, ZFP14, LCOR, CD38, PAPOLA, ZFAND4, BPTF, FMR1, CPEB3, ARID2,
ZNF662, TMEM170B, GABPA, SKIL, CACUL1, ZNF383, IRAK4, PDE6A, LRRC37BP1, FNDC3A, ZNF546, ZNF224, PLXDC1, SYT15, SMAD2, ZNF718, SENP2, RP11-10O17.1, ENTPD1, CNOT2, SLX4IP, MAVS, NOS1, KIR3DX1, TDRP
